PMC4539601 SF2 2
Homo sapiens, Enrichr library PFOCR Pathways 2023

Study: PMC4539601
Set type: genes read from a pathway figure of a published paper
Resource: https://pfocr.wikipathways.org/

Genes (19):
BID, C6, EBP, PBK, TCN1, BRAF, EGFR, C5, BCL2, PCNA, CDH1, JUN, RS1, SRC, ATM, C2, ATR, BAD, C3
